mitotic chromosome condensation
Homo sapiens, Harmonizome dataset GO Biological Process Annotations 2015

The cell cycle process in which chromatin structure is compacted prior to and during mitosis in eukaryotic cells. (Gene Ontology, GO_0007076)

Link: http://amigo.geneontology.org/amigo/term/GO:0007076
Set type: biological process

Genes (13):
- AKAP8 (A-kinase anchoring protein 8)
- CDCA5 (cell division cycle associated 5)
- CHMP1A (charged multivesicular body protein 1A)
- NCAPD2 (non-SMC condensin I complex subunit D2)
- NCAPD3 (non-SMC condensin II complex subunit D3)
- NCAPG (non-SMC condensin I complex subunit G)
- NCAPH (non-SMC condensin I complex subunit H)
- NUSAP1 (nucleolar and spindle associated protein 1)
- PHF13 (PHD finger protein 13)
- SMC2 (structural maintenance of chromosomes 2)
- SMC4 (structural maintenance of chromosomes 4)
- TENT4A (terminal nucleotidyltransferase 4A)
- TTN (titin)
